Uveitis
Homo sapiens, Harmonizome dataset DisGeNET Gene-Disease Associations

Link: https://www.disgenet.org/browser/0/1/0/C0042164
Set type: disease
Association: gene-disease associations curated from genetic association studies
Measurement: genetic association by data aggregation from genome-wide association and other genetic association studies

Genes (231):
CRK, RLBP1, ACE, IL19, CALB2, ERAP1, CXCL10, FAS, IL1RAP, CASP10, MBL2, CFI, PTPN2, NLRP3, ATN1, MTX1, S100A1, SERPINA1, HLA-C, RTN4R, SLC25A3, BLTP1, AQP1, CCL5, GRAP2,
TBX21, CX3CR1, RBM45, FASLG, TRAF1, POMC, KCNJ10, IL23A, MC5R, NLRP1, TCF4, NR3C2, DPYSL5, CYP27B1, SCAF11, CISH, IL10, NFE2L2, MPO, RPE, AIMP2, TLR10, OVGP1, SOCS5, HLA-B,
IRF5, AIRE, HSPA1L, MAPK3, ICOS, SAG, HMOX1, CD40, PRKCD, EGR2, MST1, HMGB1, PIK3CB, CRYBB2, SIRT1, CRYAA, CD46, TLR4, SH2D1A, ERAP2, AHSA1, DNASE1L3, TM7SF2, SUMO4, RASGRP1,
TNFRSF1A, ICAM1, CCL13, ALB, AHR, PFDN5, KIR3DL2, CXCL13, NLRC4, DBP, IL27, STAT4, ESD, IL2, MAPK1, VIP, GEMIN2, TNF, RELA, CYP24A1, MAP2K7, IFNL2, CTLA4, CXCL8, TRIM69,
ADM, NHERF2, TGFBR3, CXCR4, IL23R, IFNA2, BTG3, S100A12, GC, IL6, ACAN, NOS2, EXTL3, MT-ND4, CAPN5, IL6ST, MOG, STAT1, NR3C1, HSPA9, REG1A, ACAD8, P2RX7, CD274, KLF4,
S100A8, HLA-DQB1, IL18, CRP, IL1RN, TICAM1, TRIB2, ARIH1, ASS1, AIMP1, MRAP, AKR1B1, IFNA13, SOD2, MYD88, VTCN1, FOXP3, GPR35, MZB1, CCR5, GEM, RBP3, EPCAM, CD14, GABPA,
VCAN, SOCS3, TRAF5, SNCB, AOC3, BRAF, PSMB9, KNTC1, IL1A, AQP4, CXCL16, DECR1, SERPINF1, C3AR1, PIK3CD, ANXA1, CCL2, AMD1, PTEN, ANXA11, TGFB2, PIK3CG, VEGFA, S100B, CCL20,
EPRS1, POLDIP2, IGH, THBD, IFNA1, PLA2G15, APCS, KIR2DS1, MBTPS2, PIK3CA, PTPRF, MYDGF, ETS1, TJP1, KIR3DL1, LCN2, ATF7IP, IL15, EGF, IFNB1, TLR2, HLA-A, NOD2, CCL8, ANGPT1,
IL22, PTPRU, ARG1, XIAP, BTNL2, SMUG1, RNF19A, PDCD1, C1orf141, MICA, IL17D, IL17A, OPN1SW, CX3CL1, DNER, CKB, IFNG, SOCS1, MAPK14, IL1B, PPIA, AIF1, HLA-DQA1, HLA-DRB1, PLXNA2,
CFH, IKBKG, TRPV2, ZEB2, MAP6, ADO
